# regulation of calcium ion transport into cytosol

Organism: Macaca mulatta
Source: Gene Ontology annotations
Aspect: biological process
Evidence codes: IEA electronic annotation

Any process that modulates the rate of the directed movement of calcium ions into the cytosol of a cell. The cytosol is that part of the cytoplasm that does not contain membranous or particulate subcellular components.

Genes annotated directly (1):
- PML (PML nuclear body scaffold): involved in, IEA

Further genes annotated to more specific terms (4):
P2RX4, EPO, TRPC3, P2RX7

Identifier: GO:0010522
Parent terms: is a regulation of cellular localization; is a regulation of biological quality; is a regulation of calcium ion transmembrane transport
Regulates: regulates calcium ion transport into cytosol
Child terms with annotated genes: negative regulation of calcium ion transport into cytosol (1); positive regulation of calcium ion transport into cytosol (3)
